# MP_ABNORMAL_EXTERNAL_AUDITORY_CANAL_MORPHOLOGY

Organism: Mus musculus
Source: MSigDB 2026.2.Mm, Mammalian Phenotype Ontology

any structural anomaly of the canal that connects the outer and middle ear

Members (18):
Fbxo11, Morc2a, Ctsl, Ece1, Isl1, Sfn, Pax8, Idua, Fgfr1, Prkra, Gas1, Gsc, Hoxa2, Eya1, Dlx5, Tbx1, Tshz1, Psph

Exact source: MP:0006033
